# GPI-anchor transamidase complex

Organism: Canis lupus familiaris
Source: Gene Ontology annotations
Aspect: cellular component
Evidence codes: IBA biological aspect of ancestor; IEA electronic annotation

An enzyme complex which in humans and yeast consists of at least five proteins; for example, the complex contains GAA1, GPI8, PIG-S, PIG-U, and PIG-T in human, and Gaa1p, Gab1p, Gpi8p, Gpi16p, and Gpi17p in yeast. Catalyzes the posttranslational attachment of the carboxy-terminus of a precursor protein to a GPI-anchor.

Genes annotated directly: part of, IEA; IBA (5):
- PIGU (phosphatidylinositol glycan anchor biosynthesis class U)
- PIGK (phosphatidylinositol glycan anchor biosynthesis class K)
- PIGT (phosphatidylinositol glycan anchor biosynthesis class T)
- PIGS (phosphatidylinositol glycan anchor biosynthesis class S)
- GPAA1 (glycosylphosphatidylinositol anchor attachment 1)

Identifier: GO:0042765
Synonyms: GPIT complex
Parent terms: is a caspase complex; is a membrane protein complex; is a endoplasmic reticulum protein-containing complex; is a transferase complex; part of endoplasmic reticulum membrane
